# Small GTPase superfamily, ARF type

Organism: Homo sapiens
Source: Harmonizome dataset InterPro Predicted Protein Domain Annotations
Set type: protein domain
Association: protein-protein domain associations by sequence similarity to domain signatures
Measurement: association by computational motif search

Genes (29):
- ARF1 (ARF GTPase 1)
- ARF3 (ARF GTPase 3)
- ARF4 (ARF GTPase 4)
- ARF5 (ARF GTPase 5)
- ARF6 (ARF GTPase 6)
- ARFRP1 (ARF related protein 1)
- ARL1 (ARF like GTPase 1)
- ARL10 (ARF like GTPase 10)
- ARL11 (ARF like GTPase 11)
- ARL13A (ARF like GTPase 13A)
- ARL13B (ARF like GTPase 13B)
- ARL14 (ARF like GTPase 14)
- ARL15 (ARF like GTPase 15)
- ARL16 (ARF like GTPase 16)
- ARL17B (ARF like GTPase 17B)
- ARL2 (ARF like GTPase 2)
- ARL3 (ARF like GTPase 3)
- ARL4A (ARF like GTPase 4A)
- ARL4C (ARF like GTPase 4C)
- ARL4D (ARF like GTPase 4D)
- ARL5A (ARF like GTPase 5A)
- ARL5B (ARF like GTPase 5B)
- ARL5C (ARF like GTPase 5C)
- ARL6 (ARF like GTPase 6)
- ARL8A (ARF like GTPase 8A)
- ARL8B (ARF like GTPase 8B)
- ARL9 (ARF like GTPase 9)
- SRPRB (SRP receptor subunit beta)
- TRIM23 (tripartite motif containing 23)

Link: https://www.ebi.ac.uk/interpro/entry/IPR024156
